# tolerance induction to self antigen

Organism: Mus musculus
Source: Gene Ontology annotations
Aspect: biological process
Evidence codes: IBA biological aspect of ancestor; IMP mutant phenotype

Tolerance induction directed at self antigens.

Genes annotated directly (4):
- Foxp3 (forkhead box P3): acts upstream of or within, IMP PMID:15780990
- Tgfb1 (transforming growth factor, beta 1): acts upstream of or within, IMP PMID:17481928
- Lyn (Lyn proto-oncogene, Src family tyrosine kinase): involved in, IMP PMID:9252121; IBA
- Xkr8 (XK related 8): acts upstream of or within, IMP PMID:29440417

Further genes annotated to more specific terms (1):
Aire

Identifier: GO:0002513
Parent terms: is a tolerance induction
Child terms with annotated genes: central tolerance induction to self antigen (1)
